Organism: Homo sapiens
Source: DIANA-TarBase v9

Targets supported by HITS-CLIP (670):
ABCB10, ABCE1, ABCG1, ABHD18, ABI1, ACAT1, ACSL3, ACSL4, ADCY3, ADIPOR2, ADNP2, AFAP1L2, AFF3, AGFG1, AGL, AGTPBP1, AHCY, AKAP11, AMZ2, ANKRA2, ANKRD1, ANKRD17, ANKRD28, AOX1, AP3B1,
AP3D1, APBB2, APLP2, APPBP2, APPL2, ARFGAP2, ARHGAP12, ARHGEF12, ARLN, ARMC8, ARMCX3, ARRDC3, ASAP1, ASAP2, ASB2, ASF1B, ASH1L, ATF2, ATG9A, ATP11C, ATP1A3, ATP2A2, ATP2B1, ATP5F1A, ATP5F1E,
ATP5MC3, ATR, ATRN, ATXN7, BAP1, BAZ2A, BBS2, BCAR3, BCL2L11, BCL2L13, BCORL1, BIRC3, BIRC6, BIVM, BIVM-ERCC5, BLTP1, BLTP2, BMAL2, BMI1, BOD1L1, BRCA1, BRD3, BRD4, BRI3BP, BRPF3,
BRWD3, BTF3, BTRC, BUB1B, CALU, CAND1, CASD1, CAV1, CBX5, CCDC6, CCNB1, CCNI, CCT4, CCT6A, CD44, CD47, CDC14B, CDC25B, CDC37L1, CDC50A, CDCP1, CDK12, CEL, CELF1, CEP120,
CEP85L, CHCHD2, CHD9, CHORDC1, CIP2A, CITED2, CKAP5, CLASP2, CLOCK, CLPTM1, CLTC, CMAS, CMYA5, CNEP1R1, CNIH1, CNN2, CNOT1, CNOT2, CNOT9, CNTN1, COL1A2, COL27A1, COL4A2, COPB2, COXFA4,
CPAP, CPNE3, CPSF3, CREB1, CRISPLD2, CSDE1, CSF1, CSTF1, CTDSPL, CTNNB1, CTR9, CTSA, CTTNBP2, CUL4A, CUL4B, CUL5, CXXC1, CYB5A, CYB5R1, CYLD, CYRIB, DCAF6, DCBLD2, DCHS1, DCTN1,
DDAH1, DDR2, DEPDC1B, DHX16, DHX34, DHX38, DHX9, DICER1, DIS3, DLC1, DLD, DLGAP4, DNAJC8, DNMT1, DPY19L4, DROSHA, DYNC2H1, DYRK1A, E2F3, ECM1, ECPAS, ECT2, EDNRB, EFNA5, EHMT1,
EIF2A, EIF2AK4, EIF4A2, ELL2, EMC1, EMSY, ENC1, ENSG00000256500, ENSG00000258830, ENSG00000264324, ENSG00000267561, ENSG00000284057, ENSG00000284461, ENSG00000284952, ENSG00000285283, ENSG00000285953, ENSG00000288725, ENSG00000288894, ENSG00000289027, EP300, EPAS1, EPHA2, ESPL1, ETFDH, ETS1,
EVI5, EXOC6B, FAM120B, FAM199X, FARSA, FAT1, FBXL4, FBXO21, FBXO28, FBXO3, FBXO45, FBXO9, FERMT2, FILIP1, FIP1L1, FKBP1A, FLNA, FLNC, FN1, FNDC3B, FOS, FOXQ1, FST, FUT8, G3BP1,
GALNT7, GCLM, GDAP2, GET3, GIT2, GJA1, GK5, GLB1L2, GLO1, GMEB2, GMPS, GNA13, GNAI3, GNE, GNPTAB, GON4L, GORASP2, GOT1, GPANK1, GPATCH8, GPRC5A, GPX3, GPX7, GREB1L, GULP1,
H2AX, H3C7, HARS1, HDAC1, HDGFL3, HEATR5B, HECTD4, HEG1, HELZ, HIVEP3, HK1, HM13, HMGXB4, HNF1B, HNRNPA2B1, HOXA13, HS2ST1, HSPA8, HSPD1, HUWE1, IARS1, ICAM1, IGFBP4, ILF2, IPO5,
IREB2, IRF2BPL, ITGA2, ITPK1, JAGN1, KBTBD8, KCTD12, KDM1A, KDM4B, KIF14, KIF1C, KIF2A, KIF4A, KIF5B, KLF5, KLF6, KLHL15, KMT2A, KNSTRN, KPNA6, KRIT1, KRT18, KRT8, KTN1, LACTB,
LAMP2, LARGE1, LDHA, LDLR, LEPROT, LIN7C, LNX1, LOC128092246, LOC128125822, LOXL1, LRBA, LRP6, LRPPRC, LRRC40, LRRC41, LTA4H, LZTS2, MACF1, MAK, MALT1, MAMDC2, MAP1B, MAP2K4, MAP3K20, MAP7D3,
MAPK1IP1L, MAPK8, MAPKAPK2, MAPRE1, MARCHF6, MBTD1, MCMBP, MDN1, MECOM, MED12, MED13, MED17, MED24, METAP1, METAP2, MICAL3, MINK1, MMD, MMP16, MMP2, MOCOS, MOGS, MON2, MORC3, MORF4L2,
MRPL44, MSH6, MSL2, MT-ND4, MTA3, MTHFD2, MTMR4, MTX2, MYCBP2, MYCN, MYO10, MYO18A, MYO1C, MYO9A, MYOM1, NAA25, NAA35, NACA, NACC2, NAGK, NBEAL1, NBR1, NCAPD2, NCKAP1, NCOR1,
NDRG1, NDUFA12, NEO1, NET1, NF1, NFE2L1, NFE2L2, NFX1, NIPA2, NIPBL, NLK, NNT, NOC3L, NOCT, NPC1, NPTN, NR3C1, NRDC, NRIP1, NSD1, NSD3, NT5DC3, NUMB, NUP153, NUP155,
NUP188, NUP205, NUP214, NUTF2, NXPE3, NYAP2, OGFRL1, OLFML2A, OS9, OSBPL3, OTUD3, OTUD6B, PABPC1, PAFAH1B1, PAK2, PALB2, PALLD, PALM2AKAP2, PANK3, PAPOLA, PATL1, PAWR, PCMTD1, PCNX3, PCNX4,
PCTP, PDCD4, PDE7B, PDLIM2, PDS5A, PEG10, PFKP, PGD, PHF2, PHLDA1, PHTF2, PIAS1, PIP4K2B, PITPNB, PITPNM2, PKP2, PKP4, PLEC, PLEKHA5, PLP2, PMEPA1, POGK, POGZ, POLA1, POLH,
POLL, POLQ, POLR1A, POLR2B, POLR3A, POMP, PPA2, PPM1D, PPM1K, PPP1CB, PPP1R10, PPP2R2A, PPP3CA, PPP4R1, PPP4R3A, PPWD1, PRICKLE2, PRKAG2, PRKDC, PRKG1, PRR12, PRR14L, PSD, PSMA5, PSMD1,
PSME4, PTCH1, PTPN3, PTPRG, PTPRJ, PURA, PUS7L, PXN, QARS1, QKI, R3HDM2, RAB3D, RAB5B, RAB6A, RABGAP1, RABGEF1, RAD21, RALA, RALY, RAP2A, RASSF8, RB1CC1, RBBP5, RBM26, RBM27,
RBM39, RBM5, RC3H1, RCN1, REEP3, RHOG, RIC1, RNF10, RPRD2, RPS5, RPS6, RPS6KA3, RREB1, RRM1, RRM2, RSF1, RTTN, RUNDC1, RWDD4, RYR2, SAFB, SAMD4B, SASH1, SCOC, SCP2,
SCYL2, SDC4, SEC62, SEH1L, SERBP1, SERINC2, SERPINE1, SESTD1, SETD1A, SETX, SF3B1, SGMS1, SH3KBP1, SLAIN2, SLC16A1, SLC16A6, SLC25A13, SLC25A3, SLC25A36, SLC25A43, SLC2A1, SLC2A3, SLC33A1, SLC4A4, SLC4A5,
SLC5A3, SLC71A2, SLC7A1, SLIT2, SMAD1, SMARCA1, SMC3, SMG7, SMURF2, SNAP91, SNX3, SOD1, SORBS2, SOWAHC, SP1, SPAG5, SPATS2L, SPG11, SPPL3, SPRY4, SPTBN1, SPTLC2, SPTY2D1, SREBF1, SRP72,
SRPK1, SRRM2, SRSF11, STAM, STAT1, STK38, STRIP2, STT3B, STXBP5, STYXL1, SYNE2, TACC1, TADA1, TANC2, TAOK1, TAPT1, TBC1D4, TGIF1, TIMP2, TLCD1, TMEM126B, TMEM131, TMEM170A, TMEM170B, TMEM87A,
TMSB4X, TNF, TNFAIP3, TNFRSF11B, TNIK, TNPO1, TNS1, TOMM70, TPR, TRIO, TRIP12, TRIP4, TRIP6, TSC22D1, TSG101, TSPAN3, TSTD1, TTBK2, TTC27, TTN, TUFM, TUG1, TULP4, TXNL4B, UBA6,
UBAP2L, UBE2W, UBE3C, UBE4A, UBLCP1, UBR4, UBR5, UBXN1, UNC13B, USP15, USP24, USP28, USP34, USP40, USP9X, VAMP3, VANGL1, VCAN, VEZF1, WASHC4, WDR75, WNK1, WSB1, XBP1, XPOT,
XRN2, YIPF3, YOD1, YTHDC1, YTHDC2, YWHAE, ZBED6, ZBTB40, ZC3H11A, ZC3H14, ZDHHC16, ZFAND4, ZFP69, ZMAT2, ZMYM4, ZNF292, ZNF483, ZNF507, ZSWIM6, ZYG11B

Targets supported by HITS-CLIP, PAR-CLIP (41):
- ADAR (adenosine deaminase RNA specific)
- AFF4 (ALF transcription elongation factor 4)
- AKAP13 (A-kinase anchoring protein 13)
- ALDH9A1 (aldehyde dehydrogenase 9 family member A1)
- APH1A (aph-1A gamma-secretase subunit)
- ARID1A (AT-rich interaction domain 1A)
- ATPAF1 (ATP synthase mitochondrial F1 complex assembly factor 1)
- CCAR1 (cell division cycle and apoptosis regulator 1)
- CEP350 (centrosomal protein 350)
- DCAF1 (DDB1 and CUL4 associated factor 1)
- DCAF7 (DDB1 and CUL4 associated factor 7)
- DCP2 (decapping mRNA 2)
- DDIT4 (DNA damage inducible transcript 4)
- DDX6 (DEAD-box helicase 6)
- DST (dystonin)
- ETF1 (eukaryotic translation termination factor 1)
- ETNK1 (ethanolamine kinase 1)
- GREM1 (gremlin 1, DAN family BMP antagonist)
- HIPK1 (homeodomain interacting protein kinase 1)
- HNRNPUL1 (heterogeneous nuclear ribonucleoprotein U like 1)
- HSPH1 (heat shock protein family H (Hsp110) member 1)
- LCOR (ligand dependent nuclear receptor corepressor)
- LIN54 (lin-54 DREAM MuvB core complex component)
- MAP3K2 (mitogen-activated protein kinase kinase kinase 2)
- MAP4K3 (mitogen-activated protein kinase kinase kinase kinase 3)
- MDM2 (MDM2 proto-oncogene)
- MOB1A (MOB kinase activator 1A)
- MYLIP (myosin regulatory light chain interacting protein)
- NUFIP2 (nuclear FMR1 interacting protein 2)
- PPP2R5E (protein phosphatase 2 regulatory subunit B'epsilon)
- RARS1 (arginyl-tRNA synthetase 1)
- RCOR1 (REST corepressor 1)
- RPN2 (ribophorin II)
- RTRAF (RNA transcription, translation and transport factor)
- SCAF11 (SR-related CTD associated factor 11)
- SF3B3 (splicing factor 3b subunit 3)
- SON (SON DNA and RNA binding protein)
- SOS2 (SOS Ras/Rho guanine nucleotide exchange factor 2)
- TNRC6B (trinucleotide repeat containing adaptor 6B)
- TXNRD1 (thioredoxin reductase 1)
- ZBTB18 (zinc finger and BTB domain containing 18)

Targets supported by PAR-CLIP (161):
ABHD14B ACTB AGO2 AGPAT5 AKIRIN2 ANP32B ARL4C ARL6IP1 ATP5PF ATP6V0D1 ATP6V1A B3GNT2 BBX BMP2K BTBD3 BTG2 CCDC177 CCND2 CDR2L CHD7 CLCN1 CREBRF CSE1L CWF19L1 CXXC5
DARS1 DCAF16 DCPS DDHD1 DENND1B DIMT1 DIP2B DNAJA2 DPP8 DUSP5 EIF3A ELK3 ENSG00000263020 ENTPD1 FADS1 FANCD2 FBXO46 FBXW7 FEM1B FLVCR1 FUBP1 GALNT1 GAS7 GDI2 GID8
GNAS GOLGB1 GRIN2A H2AC11 HECTD1 HYCC2 IFT70A IQCB1 IRF1 ITGA4 KCMF1 KDM5A KIAA0319L KLF10 KRAS MAP3K14 MCM6 MICB MOB1B MTCH1 MTHFD1L MYL6 NAA20 NAA30 NCMAP
NCOR2 NECTIN1 NETO2 NHLRC2 NINJ2 NONO NOP56 NOTCH4 NUP62 PABIR3 PDE3B PDS5B PELI1 PFKM PIK3CA PIK3R5 POLDIP2 POU2F1 PPP1R12A PPP2CA PRKCZ RAB14 RAB8B RACGAP1 RAP2B
RAPGEF5 RASSF3 RC3H2 RELCH REV3L RIMOC1 RNF138 RNF19A RNF216 RNF7 RPL7A RPS21 RPS4X RUFY1 SCD SEMA4A SGPP1 SLC16A3 SLC35E2A SLC35E2B SLC39A9 SMARCA5 SNX27 SPART SRSF9
STAG2 STAMBPL1 STMN4 SUPT20H SYPL1 TADA2B TAP1 TBC1D14 TBC1D20 TET2 TET3 TLN1 TMED8 TMEM248 TMEM50A TRAF4 TRIM38 TTC17 TTL UBE2E2 UBQLN1 UBR7 UGCG UHMK1 UHRF2
USP45 UTP15 YWHAG ZBTB4 ZFX ZNF217 ZNF551 ZNF714 ZNF740 ZNF776 ZNRD2

microRNA: hsa-miR-222-5p
